microRNA set: positive regulation of oxidative stress-induced neuron intrinsic apoptotic signaling pathway
Species: Homo sapiens
Database: miEAA, miRPathDB GO Biological process mature

microRNAs (3):
hsa-miR-101-3p, hsa-miR-144-3p, hsa-miR-32-5p
